Organism: Homo sapiens
Source: Enrichr library Descartes Cell Types and Tissue 2021
Set type: marker genes of a cell type
Resource: https://descartes.brotmanbaty.org/bbi/human-gene-expression-during-development/

Genes (16):
- BMP10 (bone morphogenetic protein 10)
- C10orf71-AS1 (C10orf71 antisense RNA 1)
- CSNK1A1P1 (casein kinase 1 alpha 1 pseudogene 1)
- EPN3 (epsin 3)
- FABP2 (fatty acid binding protein 2)
- HHATL (hedgehog acyltransferase like)
- KLHL38 (kelch like family member 38)
- MTUS2-AS1 (MTUS2 antisense RNA 1)
- MYPN (myopalladin)
- POPDC1-AS1 (POPDC1 antisense RNA 1)
- PRSS42P (serine protease 42, pseudogene)
- RNA5SP327 (RNA, 5S ribosomal pseudogene 327)
- RNU6-191P (RNA, U6 small nuclear 191, pseudogene)
- SLC35G3 (solute carrier family 35 member G3)
- UGT2B4 (UDP glucuronosyltransferase family 2 member B4)
- Y RNA

Set: Cardiomyocytes in Heart
